Organism: Sus scrofa
Source: Gene Ontology annotations
Aspect: molecular function
Evidence codes: IEA electronic annotation

Genes annotated directly (1):
- ABCC1 (ATP binding cassette subfamily C member 1): enables, IEA

Further genes annotated to more specific terms (5):
ABCB11, ABCC11, ABCD1, ABCG1, ABCG4

GO term: ATPase-coupled lipid transmembrane transporter activity
Enables the transfer of a solute or solutes from one side of a membrane to the other according to the reaction: ATP + H2O + lipid(in) = ADP + phosphate + lipid(out).
Identifier: GO:0034040
Synonyms: ATP-dependent lipid transmembrane transporter activity
Parent terms: is a ATPase-coupled transmembrane transporter activity; is a lipid transmembrane transporter activity
Child terms with annotated genes: ABC-type bile acid transporter activity (2); ABC-type fatty-acyl-CoA transporter activity (1); ABC-type sterol transporter activity (2)
